Gene set: endosomal transport (GO:0016197)
Species: Caenorhabditis elegans
Database: WormEnrichr library GO Biological Process 2018
Set type: genes annotated to a Gene Ontology biological process

Genes (61):
- aka-1 (FYVE-type domain-containing protein)
- alx-1 (Apoptosis-linked gene 2-interacting protein X 1)
- arl-8 (ADP-ribosylation factor-like protein 8B)
- bec-1 (Beclin homolog)
- blos-1 (Biogenesis of lysosome-related organelles complex 1 subunit 1)
- blos-2 (Biogenesis of lysosome-related organelles complex 1 subunit 2)
- blos-4 (Biogenesis of lysosome-related organelles complex 1 subunit 4)
- C01A2.4 (Charged multivesicular body protein 2b)
- did-2 (Charged multivesicular body protein 1b)
- dsbn-1 (Dysbindin protein homolog)
- ehbp-1 (EH domain-binding protein 1)
- fat-3 (Delta(6)-fatty-acid desaturase fat-3;Fatty acid desaturase domain-containing protein)
- gbf-1 (Golgi-specific brefeldin A-resistance guanine nucleotide exchange factor 1 homolog)
- glo-2 (Biogenesis of lysosome-related organelles complex 1 subunit 6;Biogenesis of lysosome-related organelles complex 1 subunit 7)
- gop-1 (Protein CLEC16A homolog)
- hsp-1 (Heat shock protein hsp-1)
- let-413 (PDZ domain-containing protein;Protein Scribble homolog let-413)
- M01F1.9 (Arrestin_N domain-containing protein)
- maa-1 (ACB domain-containing protein)
- memb-1 (Golgi SNAP receptor complex member 2 homolog memb-1)
- memb-2 (Golgi SNAP receptor complex member 2)
- mutd-1 (Biogenesis of lysosome-related organelles complex 1 subunit 5)
- num-1 (Numb-related protein 1;PID domain-containing protein)
- pad-1 (Protein pad-1)
- ppk-3 (1-phosphatidylinositol-3-phosphate 5-kinase)
- R06F6.8 (Guanine nucleotide exchange factor subunit R06F6.8)
- rab-10 (Ras-related protein Rab-10)
- rab-14 (Ras-related protein Rab-14)
- rab-35 (Ras-related protein Rab-35)
- rab-6.1 (Ras-related protein rab-6.1)
- rab-6.2 (Ras-related protein rab-6.2)
- rab-7 (Ras-related protein Rab-7a)
- rfip-1 (FIP-RBD domain-containing protein)
- rme-1 (Dynamin-type G domain-containing protein)
- rme-4 (UDENN domain-containing protein)
- rme-8 (J domain-containing protein)
- sand-1 (Vacuolar fusion protein MON1 homolog)
- sdpn-1 (SH3 domain-containing protein)
- sel-2 (Putative neurobeachin homolog)
- snpn-1 (SNAPIN protein homolog)
- snx-1 (PX domain-containing protein)
- snx-17 (PX domain-containing protein;Sorting nexin-17 homolog)
- snx-27 (Sorting nexin-27)
- soap-1 (HEAT repeat-containing protein 5B)
- sorf-1 (Suppressor of organelle fusion 1)
- sorf-2 (Suppressor of organelle fusion 2)
- stam-1 (Signal transducing adapter molecule 1)
- T03F1.12 (Protein SYS1 homolog)
- vps-15 (non-specific serine/threonine protein kinase)
- vps-16 (Vacuolar protein sorting-associated protein 16 homolog)
- vps-2 (Charged multivesicular body protein 2a)
- vps-24 (Charged multivesicular body protein 3)
- vps-26 (Vacuolar protein sorting-associated protein 26)
- vps-29 (Vacuolar protein sorting-associated protein 29)
- vps-35 (Vacuolar protein sorting-associated protein 35)
- vps-51 (Vacuolar protein sorting-associated protein 51 homolog)
- vps-52 (Vacuolar protein sorting-associated protein 52 homolog)
- vps-53 (Vacuolar protein sorting-associated protein 53 homolog)
- vps-54 (Vacuolar protein sorting-associated protein 54)
- vti-1 (t-SNARE coiled-coil homology domain-containing protein)
- Y37D8A.25 (PH domain-containing protein)
